Structure: extraembryonic component cavity
Species: Mus musculus
Database: Alliance of Genome Resources curated wild-type expression
Identifier: EMAPA:16054
Parent terms: is a cavity or lining; part of extraembryonic component
Child terms with annotated genes: yolk sac cavity (2); proamniotic cavity extraembryonic part (1); amniotic cavity (6); ectoplacental cavity (5); exocoelomic cavity (11)
Aspect: anatomical structure

Genes expressed here (3):
- Il17rd (interleukin 17 receptor D): (TS09, RNA in situ) PMID:11960706
- Irx4 (Iroquois homeobox 4): (TS10, RNA in situ) PMID:11520674
- Spry2 (sprouty RTK signaling antagonist 2): (TS09, RNA in situ) PMID:11960706

Further genes annotated to more specific terms (21):
- Adm (adrenomedullin)
- Afp (alpha fetoprotein)
- Ahnak (AHNAK nucleoprotein)
- Alb (albumin)
- Enpp2 (ectonucleotide pyrophosphatase/phosphodiesterase 2)
- Epo (erythropoietin)
- Epor (erythropoietin receptor)
- Fn1 (fibronectin 1)
- Gpx4 (glutathione peroxidase 4)
- Ifitm3 (interferon induced transmembrane protein 3)
- Ifrd1 (interferon-related developmental regulator 1)
- Mdk (midkine)
- Pdgfa (platelet derived growth factor, alpha)
- Pdgfra (platelet derived growth factor receptor, alpha polypeptide)
- Pou5f1 (POU domain, class 5, transcription factor 1)
- Sftpa1 (surfactant associated protein A1)
- Taf4b (TATA-box binding protein associated factor 4b)
- Tbx20 (T-box 20)
- Tfap2c (transcription factor AP-2, gamma)
- Trim71 (tripartite motif-containing 71)
- Twist1 (twist basic helix-loop-helix transcription factor 1)
